Disease: exfoliative ichthyosis
Species: Homo sapiens
Database: GenCC gene-disease validity submissions
Identifier: MONDO:0017339

Genes (2):
- CSTA (cystatin A): supportive (autosomal recessive, Orphanet) PMID:21944047
- SERPINB8 (serpin family B member 8): supportive (autosomal recessive, Orphanet) PMID:27476651
